# DMRTA1 (DMRT like family A1)

Organism: Homo sapiens
Source: ChEA3, Enrichr query co-occurrence library
Content: the 300 genes that most often appear with the factor in gene lists submitted for enrichment analysis

Co-occurring genes (299):
EGR1, SERPINB8, CADPS2, AURKB, BHLHE40, CXCL10, VSIG2, PTP4A3, DLEC1, CDH19, OSER1, GDF15, FOS, DUSP4, LRIG1, LPAR1, MME, SGK1, THBS1, IGFBP5, CCN2, TINAGL1, PLPPR3, CDH2, CDKN2B,
EDN1, CELSR1, CLDN1, DUSP6, BMP2, PXDN, MLF2, FST, KLF4, CPA4, LGALS12, DDR2, SOX9, HOOK2, CXXC1, DKK1, IGFBP3, FOXA1, NR2F1, BMP7, MAF, LGALSL, CXCR4, ATF3, SFRP2,
ID3, ID2, CCN1, ID4, EPHA4, CXCL12, SGK3, TOX, FZD9, PCDHB16, NR4A2, SLC7A11, CYP1B1, EYA2, MAFB, NPRL3, SMIM29, CYP26B1, SERPINE2, SPRY1, FOXC1, FBN2, GRB14, GATD3, GATA3,
JAG1, ABCA1, LEF1, SLIT2, NR2F2, SULF1, DUSP5, TLE1, NT5E, PSAT1, NELL2, CHD6, PCDH7, DDIT4, PTGER4, EFNA5, PCDH9, PMAIP1, ENC1, ANXA1, PDK4, METAP2, LPL, FLRT2, KIT,
LRATD1, MECOM, SOX6, TGIF1, ALDH1A3, NCOA3, CHEK2, CDKN1C, HMGA2, CDH6, COL3A1, EGFR, VLDLR, PAPPA, TPBG, SOX2, GADD45G, TGFBI, TGFB2, ID1, PID1, IRX3, PHLDA1, BMP4, PCDH18,
CCND1, ZBTB16, ADAMTS1, FAT4, CDH11, MYB, CHRM3, BTF3P11, PRICKLE1, ELAVL2, GJA1, SOCS2, EBF1, SOX4, WNT5A, EPHA3, ABLIM1, CDKN1A, ADM, LAMC2, LIMCH1, HOOK1, COL12A1, HEY2, MYC,
HHIP, CADM1, SHISA2, HHAT, P2RY1, SFRP1, SLC6A15, FADS1, EPAS1, PLXDC2, COL5A1, NFIA, GPC4, DPYSL2, PRDM1, SNAI2, PROX1, CPM, GPC6, PHLDB2, RGS16, NPNT, TOX3, VCAN, COL1A1,
COL2A1, CA2, NRP1, SEMA6A, BMPER, ROBO1, FMO4, LOXL2, PMEPA1, NEBL, BMPR1B, GPAT3, EMP1, CLSTN2, AKR1B1, EGR2, RND3, HEY1, SEMA3D, SALL1, SOX11, SALL4, FABP5P1, JUN, NTM,
NOG, ETV1, GFRA1, CYP21A2, ZEB2, HECA, RUNX1T1, EPHA7, CTNND2, MAMDC2, PPP1R3C, LRIG3, HDAC9, EGLN3, KCNMA1, COL5A2, COL11A1, CACNA1A, CITED2, DLK1, RASD1, SLC6A2, SERPINE1, ZFHX4, CAMK2N1,
DHRS3, CNTNAP2, TNS3, NIBAN1, SERTAD4, SPOCK1, EDIL3, AFF3, SULF2, PCDH10, ADGRL2, ETS1, TIMP3, BMF, SEMA6D, SEMA3A, SMOC1, GLI3, AMIGO2, IRS1, TSHZ2, PAX6, MRTFA, ITGB8, MFSD2A,
KIF5C, STC2, FLRT3, CHST2, MEIS1, CCL2, GREB1, ADGRV1, ESRRG, NEGR1, PDE4B, CDKN2A, SLC38A4, SELENOP, ENPP2, ITM2C, PRKCSH, LHFPL3, TSC22D3, NTRK2, SLITRK6, POU3F2, SEMA3C, PROM1, PDGFRA,
MKI67, PLK2, THRB, FILIP1L, SATB1, BAMBI, LOX, CDH4, S1PR1, MMP16, FGFR3, SYTL2, EFEMP1, POU4F1, COL14A1, SEMA5A, IQGAP2, MMP2, SYT1, BCL11A, HAS2, BCL6, FZD8, DUSP10
